Transcription factor: AT3G52440 (part 1 of 2)
Species: Arabidopsis thaliana
Database: AGRIS AtRegNet

DAP-seq targets, PMID 27203113 (5361):
3BETAHSD/D2, 5PTASE13, A/N-InvD, AAE11, AAE15, AAE16, AAE17, AAE3, AAP1, AATP1, ABA3, ABA4, ABCA3, ABCA9, ABCB11, ABCB13, ABCB17, ABCB19, ABCB22, ABCB25, ABCB4, ABCB6, ABCC1, ABCC2, ABCC3,
ABCC4, ABCD1, ABCF3, ABCG18, ABCG21, ABCG23, ABCG34, ABCG4, ABCG9, ABCI11, ABCI14, ABCI20, ABF4, ABI1, ABO1, ABO3, ABO5, ABS2, ACA10, ACBP1, ACC1, ACC2, ACD5, ACDO1, ACL,
ACL5, ACLB-1, ACO1, ACR10, ACR8, ACR9, ACS, ACT7, ADA2A, ADC2, ADF10, ADK1, ADS1, ADSS, ADT1, AFP1, AFP2, AFR, AGAL2, AGD2, AGD5, AGD6, AGL12, AGL16, AGL18,
AGL23, AGL28, AGL36, AGL42, AGL62, AGL77, AGL91, AGO3, AGO6, AGO7, AGO9, AGP27, AGP31, AGP5, AGP9, AGY1, AHL22, AIG1, AILP1, AIP2, AIRP2, AK-HSDH II, ALA3, ALATS, ALC,
ALD1, ALDH2C4, ALE1, ALE2, ALG10, ALL1, ALMT12, ALN, ALPHA DOX2, ALPHA-SNAP2, ALPHA-VPE, ALY1, AMSH1, AMT1;2, AMT1;3, AMY1, AMY2, ANAC026, ANNAT1, AOAT2, AOC3, AOP1, AOS, AP2, APC3,
APG7, APM1, APR2, APRR2, APT1, APT2, APT3, AR401, AR791, ARA12, ARA4, ARA6, ARABIDILLO-2, ARAC9, ARC5, AREB3, ARF1, ARF11, ARF2, ARF3, ARFA1B, ARGAH1, ARI6, ARI8, ARK2,
ARL2, ARO1, ARP1, ARPC4, ARR9, ArRABA1h, AS2, ASA1, ASD2, ASHH1, ASL1, ASL15, ASL5, ASML2, ASP2, ASP4, ASPG1, AST56, ASY3, AT-HF, AT1G01130, AT1G01150, AT1G01260, AT1G01305, AT1G01320,
AT1G01450, AT1G01500, AT1G01630, AT1G01660, AT1G01840, AT1G01930, AT1G02020, AT1G02040, AT1G02074, AT1G02150, AT1G02210, AT1G02260, AT1G02380, AT1G02391, AT1G02460, AT1G02620, AT1G02630, AT1G02810, AT1G02890, AT1G03040, AT1G03270, AT1G03280, AT1G03340, AT1G03365, AT1G03590,
AT1G03720, AT1G03740, AT1G03820, AT1G03910, AT1G04040, AT1G04200, AT1G04330, AT1G04480, AT1G04501, AT1G04570, AT1G04680, AT1G04684, AT1G04790, AT1G04800, AT1G04880, AT1G05140, AT1G05205, AT1G05291, AT1G05380, AT1G05675, AT1G05740, AT1G05785, AT1G05835, AT1G05920, AT1G05950,
AT1G06020, AT1G06149, AT1G06200, AT1G06360, AT1G06475, AT1G06590, AT1G06690, AT1G06710, AT1G06810, AT1G06830, AT1G06840, AT1G07100, AT1G07190, AT1G07200, AT1G07280, AT1G07300, AT1G07473, AT1G07520, AT1G07550, AT1G07650, AT1G07690, AT1G07750, AT1G07990, AT1G08035, AT1G08165,
AT1G08220, AT1G08230, AT1G08270, AT1G08315, AT1G08940, AT1G09040, AT1G09110, AT1G09170, AT1G09195, AT1G09200, AT1G09300, AT1G09500, AT1G09710, AT1G09740, AT1G09812, AT1G09820, AT1G09880, AT1G09932, AT1G10020, AT1G10040, AT1G10090, AT1G10095, AT1G10120, AT1G10180, AT1G10300,
AT1G10385, AT1G10455, AT1G10820, AT1G10850, AT1G10865, AT1G10890, AT1G10900, AT1G10990, AT1G11030, AT1G11060, AT1G11070, AT1G11170, AT1G11270, AT1G11380, AT1G11620, AT1G11670, AT1G11700, AT1G11710, AT1G11950, AT1G12000, AT1G12100, AT1G12180, AT1G12190, AT1G12250, AT1G12310,
AT1G12440, AT1G12630, AT1G12660, AT1G12720, AT1G12805, AT1G12938, AT1G13040, AT1G13230, AT1G13310, AT1G13380, AT1G13485, AT1G13670, AT1G13820, AT1G14040, AT1G14130, AT1G14340, AT1G14345, AT1G14518, AT1G14640, AT1G14688, AT1G14770, AT1G14940, AT1G14950, AT1G14970, AT1G15030,
AT1G15090, AT1G15130, AT1G15230, AT1G15260, AT1G15290, AT1G15320, AT1G15370, AT1G15450, AT1G15670, AT1G15740, AT1G15860, AT1G15890, AT1G16000, AT1G16022, AT1G16040, AT1G16550, AT1G16670, AT1G16750, AT1G17145, AT1G17360, AT1G17500, AT1G17680, AT1G17744, AT1G17780, AT1G17790,
AT1G17830, AT1G17910, AT1G17960, AT1G18090, AT1G18210, AT1G18270, AT1G18410, AT1G18660, AT1G19000, AT1G19010, AT1G19025, AT1G19040, AT1G19320, AT1G19370, AT1G19420, AT1G19470, AT1G19500, AT1G19530, AT1G19540, AT1G19600, AT1G19715, AT1G19810, AT1G19840, AT1G20015, AT1G20132,
AT1G20270, AT1G20380, AT1G20530, AT1G20550, AT1G20640, AT1G20760, AT1G20795, AT1G20800, AT1G20820, AT1G20875, AT1G20970, AT1G21020, AT1G21070, AT1G21090, AT1G21150, AT1G21300, AT1G21340, AT1G21475, AT1G21528, AT1G21530, AT1G21560, AT1G21610, AT1G21660, AT1G21670, AT1G21730,
AT1G21738, AT1G21810, AT1G21960, AT1G22040, AT1G22065, AT1G22100, AT1G22120, AT1G22160, AT1G22410, AT1G22440, AT1G22490, AT1G22610, AT1G22870, AT1G22882, AT1G23050, AT1G23340, AT1G23350, AT1G23390, AT1G23580, AT1G23700, AT1G23910, AT1G23940, AT1G23960, AT1G24130, AT1G24145,
AT1G24480, AT1G24560, AT1G24650, AT1G25240, AT1G25260, AT1G25300, AT1G25320, AT1G25390, AT1G25500, AT1G25570, AT1G26180, AT1G26200, AT1G26320, AT1G26330, AT1G26550, AT1G26680, AT1G26730, AT1G26773, AT1G26790, AT1G26860, AT1G26921, AT1G26930, AT1G26940, AT1G26950, AT1G27050,
AT1G27100, AT1G27120, AT1G27135, AT1G27170, AT1G27210, AT1G27330, AT1G27385, AT1G27570, AT1G27595, AT1G27620, AT1G27640, AT1G27690, AT1G27710, AT1G27752, AT1G27850, AT1G27900, AT1G28070, AT1G28090, AT1G28135, AT1G28240, AT1G28306, AT1G28390, AT1G28395, AT1G28580, AT1G29000,
AT1G29041, AT1G29080, AT1G29100, AT1G29160, AT1G29240, AT1G29320, AT1G29530, AT1G29540, AT1G29640, AT1G29650, AT1G29660, AT1G29670, AT1G29715, AT1G29730, AT1G29740, AT1G29780, AT1G29810, AT1G29840, AT1G29850, AT1G29870, AT1G29950, AT1G29965, AT1G30016, AT1G30060, AT1G30070,
AT1G30260, AT1G30320, AT1G30350, AT1G30430, AT1G30550, AT1G30690, AT1G30820, AT1G31050, AT1G31250, AT1G31310, AT1G31370, AT1G31490, AT1G31850, AT1G31900, AT1G32172, AT1G32220, AT1G32390, AT1G32520, AT1G32530, AT1G32570, AT1G32600, AT1G32670, AT1G32780, AT1G32930, AT1G33230,
AT1G33300, AT1G33415, AT1G33440, AT1G33450, AT1G33470, AT1G33480, AT1G33510, AT1G33660, AT1G33835, AT1G33855, AT1G33950, AT1G34030, AT1G34250, AT1G34320, AT1G34560, AT1G34590, AT1G34660, AT1G34680, AT1G35200, AT1G35210, AT1G35290, AT1G35375, AT1G35450, AT1G35465, AT1G35510,
AT1G35535, AT1G35614, AT1G35660, AT1G35710, AT1G35735, AT1G35745, AT1G35930, AT1G35960, AT1G35980, AT1G36020, AT1G36030, AT1G36070, AT1G36095, AT1G36110, AT1G36360, AT1G36390, AT1G36420, AT1G36485, AT1G36510, AT1G36630, AT1G36850, AT1G36890, AT1G36910, AT1G36920, AT1G36922,
AT1G36927, AT1G36936, AT1G36940, AT1G36942, AT1G36950, AT1G36960, AT1G36990, AT1G37030, AT1G37035, AT1G37113, AT1G37120, AT1G38140, AT1G38149, AT1G40078, AT1G40091, AT1G40470, AT1G41755, AT1G41840, AT1G41860, AT1G42200, AT1G42380, AT1G42440, AT1G42450, AT1G42460, AT1G42470,
AT1G42480, AT1G42580, AT1G42590, AT1G42600, AT1G42700, AT1G42703, AT1G43000, AT1G43030, AT1G43120, AT1G43300, AT1G43310, AT1G43575, AT1G43665, AT1G43675, AT1G43777, AT1G43820, AT1G43897, AT1G43920, AT1G43997, AT1G44020, AT1G44060, AT1G44160, AT1G44180, AT1G44286, AT1G44542,
AT1G44674, AT1G44740, AT1G44790, AT1G44810, AT1G44940, AT1G44970, AT1G45020, AT1G45120, AT1G45140, AT1G45150, AT1G45160, AT1G45207, AT1G45332, AT1G45760, AT1G46192, AT1G46552, AT1G47340, AT1G47380, AT1G47497, AT1G47578, AT1G47655, AT1G47765, AT1G47770, AT1G47860, AT1G47900,
AT1G47946, AT1G48080, AT1G48150, AT1G48210, AT1G48220, AT1G48230, AT1G48290, AT1G48360, AT1G48490, AT1G48510, AT1G48530, AT1G48590, AT1G48598, AT1G48670, AT1G48980, AT1G49000, AT1G49230, AT1G49260, AT1G49310, AT1G49580, AT1G49610, AT1G49690, AT1G49920, AT1G49930, AT1G50120,
AT1G50130, AT1G50380, AT1G50410, AT1G50470, AT1G50730, AT1G50732, AT1G50950, AT1G50970, AT1G51130, AT1G51175, AT1G51340, AT1G51380, AT1G51520, AT1G51610, AT1G51620, AT1G51750, AT1G51870, AT1G51890, AT1G52130, AT1G52155, AT1G52190, AT1G52310, AT1G52360, AT1G52560, AT1G52610,
AT1G52820, AT1G52825, AT1G53163, AT1G53210, AT1G53330, AT1G53350, AT1G53410, AT1G53430, AT1G53560, AT1G53633, AT1G53635, AT1G53705, AT1G53950, AT1G54020, AT1G54070, AT1G54200, AT1G54310, AT1G54430, AT1G54440, AT1G54460, AT1G54575, AT1G54600, AT1G54620, AT1G54840, AT1G54890,
AT1G54950, AT1G54955, AT1G54980, AT1G55070, AT1G55100, AT1G55207, AT1G55210, AT1G55221, AT1G55430, AT1G55475, AT1G55525, AT1G55550, AT1G55660, AT1G55800, AT1G55830, AT1G55840, AT1G55964, AT1G56020, AT1G56130, AT1G56418, AT1G56420, AT1G56460, AT1G56500, AT1G56670, AT1G57530,
AT1G57690, AT1G57710, AT1G57780, AT1G58007, AT1G58025, AT1G58040, AT1G58050, AT1G58130, AT1G58248, AT1G58460, AT1G58590, AT1G58602, AT1G58643, AT1G59453, AT1G59535, AT1G59740, AT1G59770, AT1G59885, AT1G60060, AT1G60120, AT1G60310, AT1G60320, AT1G60670, AT1G60990, AT1G61105,
AT1G61240, AT1G61320, AT1G61350, AT1G61360, AT1G61370, AT1G61390, AT1G61400, AT1G61690, AT1G61710, AT1G61840, AT1G61850, AT1G61890, AT1G61920, AT1G61980, AT1G62030, AT1G62045, AT1G62085, AT1G62120, AT1G62214, AT1G62301, AT1G62480, AT1G62490, AT1G62766, AT1G62770, AT1G62850,
AT1G62863, AT1G62970, AT1G63010, AT1G63100, AT1G63105, AT1G63170, AT1G63220, AT1G63300, AT1G63420, AT1G63520, AT1G63660, AT1G63720, AT1G63730, AT1G63740, AT1G63920, AT1G63960, AT1G64100, AT1G64195, AT1G64235, AT1G64355, AT1G64385, AT1G64450, AT1G64540, AT1G64580, AT1G64870,
AT1G64880, AT1G64890, AT1G64920, AT1G65270, AT1G65490, AT1G65570, AT1G65780, AT1G65850, AT1G66070, AT1G66080, AT1G66100, AT1G66130, AT1G66210, AT1G66235, AT1G66245, AT1G66250, AT1G66360, AT1G66430, AT1G66450, AT1G66650, AT1G66710, AT1G66910, AT1G67050, AT1G67120, AT1G67328,
AT1G67365, AT1G67420, AT1G67455, AT1G67460, AT1G67480, AT1G67623, AT1G67700, AT1G67720, AT1G67750, AT1G67785, AT1G67800, AT1G67820, AT1G67855, AT1G67865, AT1G67870, AT1G68140, AT1G68350, AT1G68380, AT1G68400, AT1G68430, AT1G68500, AT1G68585, AT1G68810, AT1G68935, AT1G68980,
AT1G69030, AT1G69140, AT1G69210, AT1G69280, AT1G69420, AT1G69470, AT1G69485, AT1G69570, AT1G69572, AT1G69580, AT1G69760, AT1G69790, AT1G69900, AT1G69910, AT1G69990, AT1G70020, AT1G70100, AT1G70110, AT1G70130, AT1G70220, AT1G70270, AT1G70280, AT1G70380, AT1G70400, AT1G70420,
AT1G70505, AT1G70550, AT1G70770, AT1G70944, AT1G70960, AT1G70985, AT1G71070, AT1G71110, AT1G71240, AT1G71410, AT1G71420, AT1G71691, AT1G71866, AT1G71870, AT1G72180, AT1G72190, AT1G72200, AT1G72220, AT1G72416, AT1G72490, AT1G72600, AT1G72690, AT1G72810, AT1G72960, AT1G73020,
AT1G73180, AT1G73350, AT1G73400, AT1G73510, AT1G73580, AT1G73610, AT1G73620, AT1G73875, AT1G73890, AT1G74010, AT1G74205, AT1G74240, AT1G74320, AT1G74330, AT1G74390, AT1G74790, AT1G74910, AT1G74940, AT1G75000, AT1G75210, AT1G75295, AT1G75388, AT1G75394, AT1G75580, AT1G75600,
AT1G75810, AT1G75891, AT1G75900, AT1G76010, AT1G76050, AT1G76070, AT1G76110, AT1G76190, AT1G76250, AT1G76270, AT1G76360, AT1G76405, AT1G76510, AT1G76590, AT1G76620, AT1G76630, AT1G76700, AT1G76720, AT1G76800, AT1G76830, AT1G76880, AT1G76892, AT1G77040, AT1G77095, AT1G77145,
AT1G77260, AT1G77460, AT1G77540, AT1G77580, AT1G77610, AT1G77640, AT1G77670, AT1G77750, AT1G77765, AT1G77885, AT1G77890, AT1G77910, AT1G78060, AT1G78095, AT1G78110, AT1G78170, AT1G78200, AT1G78250, AT1G78260, AT1G78280, AT1G78450, AT1G78500, AT1G78820, AT1G78865, AT1G78940,
AT1G79070, AT1G79120, AT1G79150, AT1G79170, AT1G79420, AT1G79470, AT1G79510, AT1G79720, AT1G80000, AT1G80030, AT1G80060, AT1G80120, AT1G80140, AT1G80170, AT1G80360, AT1G80450, AT1G80620, AT1G80640, AT1G80810, AT1G80831, AT2G01008, AT2G01010, AT2G01020, AT2G01023, AT2G01060,
AT2G01130, AT2G01210, AT2G01275, AT2G01310, AT2G01330, AT2G01410, AT2G01755, AT2G01810, AT2G01913, AT2G01990, AT2G02060, AT2G02061, AT2G02103, AT2G02148, AT2G02190, AT2G02430, AT2G02570, AT2G02620, AT2G02680, AT2G02700, AT2G02870, AT2G02880, AT2G02960, AT2G03240, AT2G03250,
AT2G03291, AT2G03310, AT2G03420, AT2G03490, AT2G03570, AT2G03700, AT2G03740, AT2G03790, AT2G03810, AT2G03822, AT2G03920, AT2G03930, AT2G03934, AT2G04045, AT2G04047, AT2G04050, AT2G04200, AT2G04235, AT2G04250, AT2G04340, AT2G04360, AT2G04470, AT2G04500, AT2G04540, AT2G04610,
AT2G04625, AT2G04650, AT2G04675, AT2G04680, AT2G04700, AT2G05020, AT2G05110, AT2G05270, AT2G05350, AT2G05360, AT2G05390, AT2G05580, AT2G05590, AT2G05600, AT2G05750, AT2G05820, AT2G05910, AT2G05914, AT2G05935, AT2G05980, AT2G06020, AT2G06040, AT2G06070, AT2G06080, AT2G06150,
AT2G06280, AT2G06380, AT2G06400, AT2G06410, AT2G06750, AT2G06760, AT2G06770, AT2G06822, AT2G06880, AT2G06908, AT2G07070, AT2G07160, AT2G07170, AT2G07180, AT2G07210, AT2G07420, AT2G07521, AT2G07550, AT2G07687, AT2G07704, AT2G07716, AT2G07742, AT2G07788, AT2G07790, AT2G07791,
AT2G07811, AT2G07835, AT2G08986, AT2G09820, AT2G10020, AT2G10040, AT2G10226, AT2G10230, AT2G10260, AT2G10265, AT2G10537, AT2G10605, AT2G10614, AT2G10620, AT2G10940, AT2G10980, AT2G10990, AT2G11115, AT2G11220, AT2G11320, AT2G11330, AT2G11600, AT2G11620, AT2G11778, AT2G11820,
AT2G11983, AT2G12195, AT2G12330, AT2G12410, AT2G12450, AT2G12510, AT2G12640, AT2G12770, AT2G12900, AT2G12910, AT2G13110, AT2G13115, AT2G13150, AT2G13170, AT2G13295, AT2G13300, AT2G13500, AT2G13520, AT2G13542, AT2G13705, AT2G13720, AT2G13900, AT2G14030, AT2G14110, AT2G14180,
AT2G14190, AT2G14220, AT2G14270, AT2G14690, AT2G14692, AT2G14790, AT2G14793, AT2G14830, AT2G14860, AT2G14870, AT2G14950, AT2G15010, AT2G15020, AT2G15100, AT2G15240, AT2G15320, AT2G15325, AT2G15360, AT2G15500, AT2G15800, AT2G15830, AT2G15900, AT2G16050, AT2G16367, AT2G16385,
AT2G16405, AT2G16450, AT2G16535, AT2G16580, AT2G16592, AT2G16690, AT2G16710, AT2G16760, AT2G16810, AT2G16881, AT2G16890, AT2G16895, AT2G16980, AT2G16990, AT2G17060, AT2G17110, AT2G17115, AT2G17442, AT2G17600, AT2G17670, AT2G17880, AT2G17920, AT2G17930, AT2G17970, AT2G18162,
AT2G18193, AT2G18220, AT2G18590, AT2G18780, AT2G18850, AT2G18890, AT2G18920, AT2G18940, AT2G19010, AT2G19120, AT2G19150, AT2G19160, AT2G19210, AT2G19220, AT2G19240, AT2G19290, AT2G19530, AT2G19540, AT2G19572, AT2G19630, AT2G19650, AT2G19660, AT2G19700, AT2G19802, AT2G19806,
AT2G19850, AT2G19880, AT2G19910, AT2G19920, AT2G19930, AT2G19940, AT2G19960, AT2G20030, AT2G20060, AT2G20100, AT2G20280, AT2G20350, AT2G20555, AT2G20595, AT2G21080, AT2G21460, AT2G21680, AT2G21905, AT2G22210, AT2G22420, AT2G22426, AT2G22482, AT2G22520, AT2G22620, AT2G22650,
AT2G22730, AT2G22760, AT2G22795, AT2G22900, AT2G22941, AT2G23100, AT2G23142, AT2G23171, AT2G23230, AT2G23680, AT2G23690, AT2G23700, AT2G23710, AT2G23720, AT2G23780, AT2G23790, AT2G23840, AT2G23940, AT2G23950, AT2G23960, AT2G24130, AT2G24165, AT2G24230, AT2G24255, AT2G24395,
AT2G24440, AT2G24545, AT2G24735, AT2G24750, AT2G24760, AT2G24761, AT2G25100, AT2G25190, AT2G25310, AT2G25312, AT2G25460, AT2G25530, AT2G25590, AT2G25650, AT2G25670, AT2G25687, AT2G25735, AT2G25760, AT2G25770, AT2G25780, AT2G26135, AT2G26380, AT2G26440, AT2G26470, AT2G26511,
AT2G26680, AT2G26695, AT2G26790, AT2G26920, AT2G26970, AT2G27060, AT2G27090, AT2G27130, AT2G27140, AT2G27228, AT2G27270, AT2G27320, AT2G27340, AT2G27390, AT2G27480, AT2G27500, AT2G27610, AT2G27770, AT2G27775, AT2G27850, AT2G27950, AT2G27980, AT2G28080, AT2G28085, AT2G28120,
AT2G28140, AT2G28270, AT2G28310, AT2G28410, AT2G28480, AT2G28510, AT2G28590, AT2G28625, AT2G28780, AT2G28790, AT2G28810, AT2G28870, AT2G28990, AT2G29010, AT2G29020, AT2G29180, AT2G29210, AT2G29770, AT2G29790, AT2G30032, AT2G30050, AT2G30060, AT2G30115, AT2G30120, AT2G30320,
AT2G30450, AT2G30460, AT2G30560, AT2G30650, AT2G30660, AT2G30700, AT2G30780, AT2G30933, AT2G30940, AT2G30984, AT2G31215, AT2G31290, AT2G31390, AT2G31410, AT2G31432, AT2G31625, AT2G31800, AT2G32000, AT2G32110, AT2G32150, AT2G32179, AT2G32190, AT2G32240, AT2G32487, AT2G32520,
AT2G32580, AT2G32640, AT2G32710, AT2G32760, AT2G32820, AT2G32850, AT2G32970, AT2G33010, AT2G33160, AT2G33255, AT2G34080, AT2G34140, AT2G34170, AT2G34186, AT2G34190, AT2G34240, AT2G34340, AT2G34357, AT2G34360, AT2G34585, AT2G34670, AT2G34890, AT2G35360, AT2G35390, AT2G35570,
AT2G35730, AT2G35733, AT2G35738, AT2G35820, AT2G35850, AT2G36090, AT2G36340, AT2G36402, AT2G36500, AT2G36570, AT2G36600, AT2G36650, AT2G36690, AT2G36695, AT2G36710, AT2G36792, AT2G36835, AT2G36854, AT2G36970, AT2G37030, AT2G37050, AT2G37070, AT2G37100, AT2G37160, AT2G37220,
AT2G37290, AT2G37600, AT2G37610, AT2G37670, AT2G37680, AT2G37750, AT2G37910, AT2G37930, AT2G38090, AT2G38260, AT2G38370, AT2G38465, AT2G38510, AT2G38520, AT2G38590, AT2G38630, AT2G38646, AT2G38790, AT2G38840, AT2G38900, AT2G38920, AT2G38950, AT2G38970, AT2G39130, AT2G39410,
AT2G39415, AT2G39420, AT2G39560, AT2G39630, AT2G39670, AT2G39710, AT2G39805, AT2G39910, AT2G39960, AT2G39980, AT2G40004, AT2G40020, AT2G40050, AT2G40081, AT2G40110, AT2G40116, AT2G40120, AT2G40130, AT2G40200, AT2G40233, AT2G40290, AT2G40420, AT2G40570, AT2G40660, AT2G40720,
AT2G40770, AT2G40910, AT2G40990, AT2G41130, AT2G41270, AT2G41380, AT2G41480, AT2G41550, AT2G41640, AT2G41710, AT2G41745, AT2G41835, AT2G42040, AT2G42050, AT2G42170, AT2G42320, AT2G42360, AT2G42640, AT2G42650, AT2G42730, AT2G42835, AT2G42960, AT2G42970, AT2G43120, AT2G43141,
AT2G43160, AT2G43340, AT2G43730, AT2G43740, AT2G43795, AT2G43871, AT2G43945, AT2G44000, AT2G44040, AT2G44065, AT2G44070, AT2G44200, AT2G44210, AT2G44260, AT2G44430, AT2G44700, AT2G44820, AT2G44920, AT2G44930, AT2G45340, AT2G45360, AT2G45520, AT2G45750, AT2G46200, AT2G46250,
AT2G46420, AT2G46580, AT2G46690, AT2G46900, AT2G47120, AT2G47150, AT2G47250, AT2G47610, AT2G47670, AT2G47740, AT2G47780, AT2G47830, AT2G47890, AT2G47960, AT2G48030, AT2G48160, AT3G01060, AT3G01085, AT3G01175, AT3G01202, AT3G01310, AT3G01472, AT3G01690, AT3G01750, AT3G01790,
AT3G01860, AT3G02060, AT3G02070, AT3G02242, AT3G02250, AT3G02370, AT3G02490, AT3G02640, AT3G02820, AT3G02910, AT3G03000, AT3G03341, AT3G03550, AT3G03700, AT3G03730, AT3G03826, AT3G03930, AT3G03940, AT3G04300, AT3G04330, AT3G04470, AT3G04490, AT3G04545, AT3G04590, AT3G04600,
AT3G04660, AT3G04850, AT3G04970, AT3G05230, AT3G05260, AT3G05327, AT3G05340, AT3G05415, AT3G05470, AT3G05500, AT3G05525, AT3G05640, AT3G05727, AT3G05770, AT3G05858, AT3G05900, AT3G05936, AT3G06019, AT3G06070, AT3G06130, AT3G06145, AT3G06160, AT3G06180, AT3G06340, AT3G06390,
AT3G06520, AT3G06530, AT3G06590, AT3G06665, AT3G06770, AT3G06778, AT3G06920, AT3G06995, AT3G07090, AT3G07115, AT3G07185, AT3G07250, AT3G07260, AT3G07290, AT3G07300, AT3G07310, AT3G07320, AT3G07340, AT3G07380, AT3G07450, AT3G07500, AT3G08030, AT3G08600, AT3G08620, AT3G08680,
AT3G08930, AT3G08960, AT3G09032, AT3G09200, AT3G09310, AT3G09385, AT3G09405, AT3G09540, AT3G09830, AT3G09960, AT3G09970, AT3G10100, AT3G10180, AT3G10260, AT3G10330, AT3G10350, AT3G10460, AT3G10610, AT3G10845, AT3G10880, AT3G10930, AT3G11180, AT3G11385, AT3G11402, AT3G11420,
AT3G11560, AT3G11580, AT3G11600, AT3G11964, AT3G12020, AT3G12320, AT3G12590, AT3G12730, AT3G12835, AT3G12880, AT3G12977, AT3G12981, AT3G13030, AT3G13225, AT3G13228, AT3G13250, AT3G13370, AT3G13525, AT3G13594, AT3G13630, AT3G13670, AT3G13800, AT3G13820, AT3G13980, AT3G13990,
AT3G14120, AT3G14170, AT3G14190, AT3G14200, AT3G14205, AT3G14260, AT3G14395, AT3G14517, AT3G14560, AT3G14580, AT3G14730, AT3G14780, AT3G14830, AT3G14840, AT3G14860, AT3G14870, AT3G14890, AT3G14920, AT3G14970, AT3G15010, AT3G15040, AT3G15090, AT3G15120, AT3G15280, AT3G15300,
AT3G15357, AT3G15480, AT3G15518, AT3G15604, AT3G15630, AT3G15650, AT3G15740, AT3G15870, AT3G15980, AT3G16010, AT3G16060, AT3G16175, AT3G16190, AT3G16220, AT3G16230, AT3G16280, AT3G16350, AT3G16800, AT3G17080, AT3G17100, AT3G17110, AT3G17120, AT3G17155, AT3G17190, AT3G17260,
AT3G17270, AT3G17290, AT3G17340, AT3G17350, AT3G17490, AT3G17580, AT3G17750, AT3G17830, AT3G17850, AT3G18050, AT3G18280, AT3G18450, AT3G18570, AT3G18777, AT3G18779, AT3G18870, AT3G18960, AT3G19030, AT3G19035, AT3G19055, AT3G19085, AT3G19200, AT3G19230, AT3G19250, AT3G19540,
AT3G19550, AT3G19560, AT3G19890, AT3G19895, AT3G19940, AT3G20015, AT3G20430, AT3G20460, AT3G20541, AT3G20705, AT3G20730, AT3G21040, AT3G21100, AT3G21290, AT3G21295, AT3G21320, AT3G21390, AT3G21480, AT3G21481, AT3G21570, AT3G21600, AT3G21680, AT3G21710, AT3G21970, AT3G22022,
AT3G22070, AT3G22072, AT3G22133, AT3G22160, AT3G22270, AT3G22290, AT3G22410, AT3G22415, AT3G22421, AT3G22540, AT3G22580, AT3G23040, AT3G23080, AT3G23175, AT3G23270, AT3G23390, AT3G23420, AT3G23450, AT3G23470, AT3G23600, AT3G23605, AT3G23633, AT3G23680, AT3G23700, AT3G23930,
AT3G23970, AT3G24110, AT3G24150, AT3G24230, AT3G24360, AT3G24420, AT3G24460, AT3G24465, AT3G24480, AT3G24517, AT3G24518, AT3G24530, AT3G24535, AT3G24670, AT3G24680, AT3G24740, AT3G24760, AT3G24780, AT3G25190, AT3G25233, AT3G25290, AT3G25495, AT3G25570, AT3G25630, AT3G25640,
AT3G25719, AT3G25720, AT3G25810, AT3G25840, AT3G25990, AT3G26020, AT3G26110, AT3G26140, AT3G26235, AT3G26590, AT3G26614, AT3G26820, AT3G27027, AT3G27210, AT3G27250, AT3G27325, AT3G27360, AT3G27400, AT3G27420, AT3G27470, AT3G27540, AT3G27610, AT3G27800, AT3G27809, AT3G27886,
AT3G28155, AT3G28315, AT3G28400, AT3G28412, AT3G28430, AT3G28540, AT3G28550, AT3G28580, AT3G28630, AT3G28650, AT3G28690, AT3G28705, AT3G28780, AT3G28800, AT3G28810, AT3G28830, AT3G28855, AT3G28915, AT3G28925, AT3G28945, AT3G28960, AT3G29034, AT3G29075, AT3G29078, AT3G29153,
AT3G29175, AT3G29180, AT3G29220, AT3G29252, AT3G29260, AT3G29265, AT3G29431, AT3G29515, AT3G29618, AT3G29620, AT3G29633, AT3G29690, AT3G29773, AT3G29774, AT3G29779, AT3G29797, AT3G30211, AT3G30212, AT3G30220, AT3G30235, AT3G30335, AT3G30345, AT3G30390, AT3G30391, AT3G30405,
AT3G30416, AT3G30510, AT3G30520, AT3G30580, AT3G30590, AT3G30600, AT3G30685, AT3G30700, AT3G30705, AT3G30708, AT3G30710, AT3G30719, AT3G30737, AT3G30837, AT3G30841, AT3G30847, AT3G30848, AT3G30859, AT3G31360, AT3G31365, AT3G31367, AT3G31440, AT3G31915, AT3G32023, AT3G32031,
AT3G32036, AT3G32047, AT3G32397, AT3G32425, AT3G32894, AT3G32902, AT3G32917, AT3G32980, AT3G33055, AT3G33058, AT3G33080, AT3G33091, AT3G33109, AT3G33151, AT3G33163, AT3G33530, AT3G33572, AT3G39230, AT3G41761, AT3G42115, AT3G42178, AT3G42220, AT3G42316, AT3G42320, AT3G42390,
AT3G42420, AT3G42433, AT3G42470, AT3G42540, AT3G42542, AT3G42590, AT3G42700, AT3G42792, AT3G42796, AT3G42900, AT3G42970, AT3G43123, AT3G43150, AT3G43170, AT3G43315, AT3G43352, AT3G43358, AT3G43425, AT3G43436, AT3G43450, AT3G43490, AT3G43500, AT3G43521, AT3G43575, AT3G43623,
AT3G43675, AT3G43740, AT3G43880, AT3G43900, AT3G43955, AT3G44000, AT3G44070, AT3G44093, AT3G44140, AT3G44160, AT3G44220, AT3G44274, AT3G44330, AT3G44370, AT3G44400, AT3G44420, AT3G44440, AT3G44510, AT3G44610, AT3G44710, AT3G44717, AT3G44755, AT3G44757, AT3G44760, AT3G44800,
AT3G44830, AT3G44935, AT3G44955, AT3G45070, AT3G45080, AT3G45120, AT3G45160, AT3G45285, AT3G45390, AT3G45490, AT3G45510, AT3G45530, AT3G45540, AT3G45550, AT3G45730, AT3G45750, AT3G45840, AT3G45851, AT3G46086, AT3G46240, AT3G46270, AT3G46382, AT3G46500, AT3G46690, AT3G46720,
AT3G46770, AT3G46810, AT3G47120, AT3G47140, AT3G47370, AT3G47510, AT3G47630, AT3G47890, AT3G47910, AT3G47965, AT3G48060, AT3G48131, AT3G48185, AT3G48195, AT3G48235, AT3G48380, AT3G48425, AT3G48440, AT3G48510, AT3G48515, AT3G48710, AT3G48840, AT3G48900, AT3G48960, AT3G48980,
AT3G49040, AT3G49055, AT3G49060, AT3G49142, AT3G49220, AT3G49230, AT3G49307, AT3G49510, AT3G49640, AT3G49720, AT3G49900, AT3G49930, AT3G49950, AT3G50301, AT3G50350, AT3G50376, AT3G50380, AT3G50420, AT3G50520, AT3G50540, AT3G50590, AT3G50610, AT3G50651, AT3G50665, AT3G50755,
AT3G50808, AT3G51075, AT3G51120, AT3G51140, AT3G51150, AT3G51280, AT3G51290, AT3G51470, AT3G51720, AT3G51870, AT3G52055, AT3G52220, AT3G52260, AT3G52360, AT3G52440, AT3G52470, AT3G52480, AT3G52520, AT3G52550, AT3G52640, AT3G52900, AT3G53070, AT3G53080, AT3G53170, AT3G53190,
AT3G53490, AT3G53560, AT3G53611, AT3G53950, AT3G54060, AT3G54080, AT3G54270, AT3G54290, AT3G54360, AT3G54440, AT3G54500, AT3G54510, AT3G54680, AT3G54740, AT3G54750, AT3G54780, AT3G54925, AT3G55070, AT3G55160, AT3G55470, AT3G55840, AT3G56230, AT3G56275, AT3G56430, AT3G56590,
AT3G56760, AT3G56870, AT3G56880, AT3G56890, AT3G56891, AT3G57000, AT3G57010, AT3G57120, AT3G57200, AT3G57280, AT3G57340, AT3G57350, AT3G57400, AT3G57450, AT3G57500, AT3G57680, AT3G57710, AT3G57800, AT3G57810, AT3G57820, AT3G57880, AT3G57950, AT3G57960, AT3G57990, AT3G58000,
AT3G58050, AT3G58210, AT3G58330, AT3G58420, AT3G58590, AT3G58610, AT3G58720, AT3G58730, AT3G58800, AT3G58877, AT3G58880, AT3G59150, AT3G59310, AT3G59430, AT3G59440, AT3G59510, AT3G59580, AT3G59640, AT3G59660, AT3G59670, AT3G59800, AT3G59850, AT3G59930, AT3G60110, AT3G60450,
AT3G60510, AT3G60520, AT3G60690, AT3G60810, AT3G60860, AT3G61020, AT3G61200, AT3G61330, AT3G61490, AT3G61660, AT3G61700, AT3G61790, AT3G61800, AT3G61820, AT3G61898, AT3G61900, AT3G61920, AT3G61947, AT3G62050, AT3G62070, AT3G62080, AT3G62110, AT3G62270, AT3G62336, AT3G62490,
AT3G62620, AT3G62820, AT3G62900, AT3G62970, AT3G63006, AT3G63070, AT3G63233, AT3G63240, AT3G63340, AT3G63460, AT3G66654, AT4G00130, AT4G00270, AT4G00305, AT4G00320, AT4G00350, AT4G00880, AT4G00890, AT4G00910, AT4G00940, AT4G01130, AT4G01180, AT4G01290, AT4G01380, AT4G01455,
AT4G01590, AT4G01600, AT4G01760, AT4G01897, AT4G01920, AT4G01975, AT4G01990, AT4G02055, AT4G02100, AT4G02190, AT4G02200, AT4G02340, AT4G02410, AT4G02450, AT4G02620, AT4G02860, AT4G02930, AT4G02940, AT4G03010, AT4G03030, AT4G03230, AT4G03460, AT4G03490, AT4G03565, AT4G03635,
AT4G03732, AT4G03813, AT4G03824, AT4G03920, AT4G04000, AT4G04180, AT4G04200, AT4G04260, AT4G04290, AT4G04315, AT4G04375, AT4G04390, AT4G04440, AT4G04601, AT4G04670, AT4G04730, AT4G04972, AT4G04985, AT4G05060, AT4G05080, AT4G05160, AT4G05220, AT4G05502, AT4G06474, AT4G06489,
AT4G06491, AT4G06508, AT4G06512, AT4G06525, AT4G06529, AT4G06538, AT4G06547, AT4G06571, AT4G06583, AT4G06598, AT4G06609, AT4G06619, AT4G06636, AT4G06700, AT4G06701, AT4G06750, AT4G07408, AT4G07470, AT4G07540, AT4G07583, AT4G07662, AT4G07706, AT4G07720, AT4G07770, AT4G07795,
AT4G07869, AT4G07932, AT4G07967, AT4G08035, AT4G08039, AT4G08090, AT4G08092, AT4G08120, AT4G08151, AT4G08176, AT4G08230, AT4G08260, AT4G08280, AT4G08360, AT4G08455, AT4G08530, AT4G08540, AT4G08550, AT4G08570, AT4G08593, AT4G08630, AT4G08640, AT4G08830, AT4G08872, AT4G08910,
AT4G08960, AT4G08990, AT4G09130, AT4G09160, AT4G09300, AT4G09360, AT4G09500, AT4G09880, AT4G09890, AT4G10030, AT4G10060, AT4G10320, AT4G10370, AT4G10414, AT4G10420, AT4G10440, AT4G10480, AT4G10630, AT4G10650, AT4G10680, AT4G10895, AT4G11030, AT4G11040, AT4G11200, AT4G11211
